NELFCD (Homo sapiens): relations recorded in curated interaction databases

NELFCD interacts with AAMP (IntAct/HPRD) [PMID 16169070]; ACBD5 (BioGRID) [PMID 34079125]; ANAPC2 (BioGRID) [PMID 34079125]; ANG (IntAct) [PMID 28777577]; APEX1 (BioGRID) [PMID 34079125]; AR (BioGRID) [PMID 20069563]; ARAF (BIND/IntAct/BioGRID/HPRD) [PMID 11952167, 12620389, 21988832]; ARPC4 (IntAct/BioGRID) [PMID 16169070]; ASNS (BioGRID) [PMID 33961781]; ATP1A1 (BioGRID) [PMID 20305087]; BRD4 (BioGRID) [PMID 30554943, 32416067]; BRDT (BioGRID) [PMID 30554943]; CACNA1A (IntAct/BioGRID) [PMID 21078624]; CACNG3 (HPRD) [PMID 16169070]; CCAR2 (BioGRID) [PMID 17353931]; CDSN (BioGRID) [PMID 32296183]; CLPX (HPRD) [PMID 12612062]; COPB2 (BioGRID) [PMID 17353931]; COX4I1 (BioGRID) [PMID 17353931]; COX5A (BioGRID) [PMID 17353931]; COX5B (BioGRID) [PMID 17353931]; COX6B1 (BioGRID) [PMID 17353931]; COX6C (BioGRID) [PMID 17353931]; COX8A (BioGRID) [PMID 34079125]; DHFR2 (BioGRID) [PMID 34079125].
NELFCD interacts with DHX15 (DIP) [PMID 18562274]; DNAJA1 (IntAct/BioGRID/HPRD) [PMID 16169070]; DNPEP (BioGRID) [PMID 17353931]; EIF4G1 (BioGRID) [PMID 17353931]; ENDOV (IntAct/HPRD) [PMID 16169070]; EPRS1 (IntAct/BioGRID/HPRD) [PMID 16169070]; ERCC3 (DIP) [PMID 18562274]; ESR2 (BioGRID) [PMID 29509190]; FABP5 (IntAct/BioGRID) [PMID 24981860]; FECH (IntAct/BioGRID) [PMID 28514442, 33961781]; FOXL1 (IntAct/BioGRID) [PMID 25609649]; FRMD5 (IntAct/HPRD) [PMID 16169070]; GSTM4 (IntAct/BioGRID/HPRD) [PMID 16169070]; GTF2B (DIP) [PMID 18562274]; GTF2F2 (DIP) [PMID 18562274]; GTF2H1 (DIP) [PMID 18562274]; H1-2 (IntAct/BioGRID) [PMID 24981860]; HAX1 (BioGRID) [PMID 32877691]; HDAC11 (IntAct/BioGRID/HPRD) [PMID 16169070]; HMGB1 (BioGRID) [PMID 35831314]; HSCB (IntAct/BioGRID) [PMID 28380382]; HULC (BioGRID) [PMID 32572027]; HYPK (BioGRID) [PMID 23272104]; IGHMBP2 (BioGRID) [PMID 33961781]; INTS1 (DIP) [PMID 18562274].
NELFCD interacts with INTS10 (DIP) [PMID 18562274]; INTS12 (DIP) [PMID 18562274]; INTS2 (DIP) [PMID 18562274]; INTS6 (DIP) [PMID 18562274]; KDM1A (BioGRID) [PMID 34709266]; KIR2DL4 (BioGRID) [PMID 33961781]; KLF11 (IntAct) [PMID 32814053]; LAMTOR1 (BioGRID) [PMID 34079125]; LRRK2 (IntAct) [PMID 31046837]; MAPK14 (BioGRID) [PMID 35831314]; MCM7 (BioGRID) [PMID 17353931]; MED17 (DIP) [PMID 18562274]; MED27 (DIP) [PMID 18562274]; MT-CO2 (BioGRID) [PMID 17353931]; MTA1 (IntAct/BioGRID/HPRD) [PMID 16169070]; MUL1 (BioGRID) [PMID 33961781]; N4BP2L2 (BioGRID) [PMID 33961781]; NCBP1 (IntAct/BioGRID) [PMID 26496610]; NCBP2 (IntAct) [PMID 26382858]; NELFA (IntAct/DIP/BioGRID/HPRD) [PMID 12612062, 18562274, 20211142, 20305087, 24981860, 25416956 and 5 more]; NELFB (IntAct/DIP/BioGRID) [PMID 12612062, 17353931, 18562274, 20305087, 24981860, 32296183 and 2 more]; NELFE (IntAct/DIP/BioGRID) [PMID 12612062, 17353931, 18562274, 20305087, 24981860, 26186194 and 4 more]; NETO2 (IntAct/BioGRID) [PMID 26496610]; NTRK1 (BioGRID) [PMID 25921289]; NUP50 (BioGRID) [PMID 34079125].
NELFCD interacts with NUP58 (IntAct) [PMID 32814053]; OGT (BioGRID) [PMID 32994395]; OTULIN (BioGRID) [PMID 36398858]; PAFAH1B2 (IntAct) [PMID 26496610]; PEX14 (BioGRID) [PMID 34079125]; PHB2 (BioGRID) [PMID 17353931]; PHF21A (BioGRID) [PMID 34709266]; POLR2A (DIP) [PMID 18562274]; POLR2B (DIP/BioGRID) [PMID 18562274, 35271311]; POLR2C (IntAct/DIP/BioGRID) [PMID 18562274]; POLR2E (DIP/BioGRID) [PMID 18562274, 35271311]; POLR2F (BioGRID) [PMID 35271311]; POLR2H (DIP) [PMID 18562274]; POLR2J (DIP) [PMID 18562274]; POLR2K (BioGRID) [PMID 35271311]; PPP2CA (BioGRID) [PMID 35271311]; PRMT5 (IntAct/DIP/BioGRID) [PMID 18562274, 23455924]; PRSS3 (IntAct/BioGRID) [PMID 24981860]; PSMB1 (BioGRID) [PMID 35831314]; RCOR1 (BioGRID) [PMID 34709266]; RECQL5 (DIP) [PMID 18562274]; RPS11 (BioGRID) [PMID 17353931]; RPS14 (BioGRID) [PMID 17353931]; RPS26 (BioGRID) [PMID 17353931]; SEM1 (BioGRID) [PMID 35271311].
NELFCD interacts with SERF2 (IntAct/BioGRID/HPRD) [PMID 16169070]; SMAD4 (IntAct/BioGRID/HPRD) [PMID 15231748]; SNW1 (IntAct) [PMID 20467437]; SPRED1 (IntAct) [PMID 32814053]; SPTLC2 (BioGRID) [PMID 33961781]; SQSTM1 (BioGRID) [PMID 34079125]; SRSF1 (IntAct/BioGRID) [PMID 24981860]; SRSF6 (IntAct/BioGRID) [PMID 24981860]; STIP1 (BioGRID) [PMID 33239621]; SUPT4H1 (HPRD) [PMID 12612062]; SUPT5H (DIP/BioGRID/HPRD) [PMID 12612062, 18562274, 35271311]; SUPT6H (DIP) [PMID 18562274]; TCEA1 (DIP) [PMID 18562274]; TLK2 (IntAct) [PMID 33323470]; TMBIM6 (BioGRID) [PMID 33961781]; TPM1 (BioGRID) [PMID 35831314]; TRIM67 (BioGRID) [PMID 36215168]; TSG101 (IntAct) [PMID 19549727]; TUBA1B (IntAct/BioGRID) [PMID 24981860]; TXK (HPRD) [PMID 14684750]; UBE3A (BioGRID) [PMID 17131388, 21988832]; VIM (IntAct/BioGRID) [PMID 26496610]; WWP2 (BioGRID) [PMID 31048545]; XYLT1 (BioGRID) [PMID 33961781]; YWHAG (IntAct/BioGRID) [PMID 36931259].
NELFCD interacts with YWHAH (IntAct/BioGRID) [PMID 36931259]; YWHAZ (BioGRID) [PMID 35271311]; ZNF638 (BioGRID) [PMID 21988832]; ZRANB1 (BioGRID) [PMID 35944360].
NELFCD is in a complex with NELFA (IntAct/CORUM) [PMID 10199401, 12612062, 14681455, 27282391, 31123063, 37591184]; NELFB (IntAct/CORUM) [PMID 10199401, 12612062, 14681455, 27282391, 31123063, 37591184]; NELFE (IntAct/CORUM) [PMID 10199401, 12612062, 14681455, 27282391, 31123063, 37591184].